# prolactin secreting cell

Organism: Danio rerio
Source: ZFIN single-gene phenotypes, by affected structure or process
Aspect: zebrafish anatomy

An acidophilic cell of the anterior pituitary that produces prolactin.

Genes whose perturbation gives this phenotype (6):
- eya1 (EYA transcriptional coactivator and phosphatase 1): (mislocalised) eya1<t22744/t22744> ZDB-PUB-060210-12; (mislocalised) eya1<tm90b/tm90b> ZDB-PUB-060210-12
- gli1 (GLI family zinc finger 1): (decreased amount) gli1<ts269/ts269> ZDB-PUB-081217-8
- gli2b (GLI family zinc finger 2b): (increased amount) WT + MO3-gli2b ZDB-PUB-081217-8
- greb1 (growth regulating estrogen receptor binding 1): (decreased amount) greb1<zf1050/zf1050> ZDB-PUB-170614-5
- prop1 (PROP paired-like homeobox 1): (spatial pattern) WT + MO1-prop1 ZDB-PUB-110317-14
- six1b (SIX homeobox 1b): (decreased amount) six1b<fr16/fr16> ZDB-PUB-090914-24; (decreased amount) six1b<fr15/fr15> ZDB-PUB-090914-24

Identifier: ZFA:0009204
Synonyms: epsilon-acidophil; lactotrope; lactotroph; lactotropic cell; mammotrope; mammotroph
Parent terms: is a anatomical entity; is a peptide hormone secreting cell; part of rostral pars anterior
